Organism: Danio rerio
Source: Gene Ontology annotations
Aspect: biological process
Evidence codes: IBA biological aspect of ancestor; IEA electronic annotation; ISS sequence or structural similarity

Genes annotated directly (3):
- dhrsx (dehydrogenase/reductase X-linked): involved in, ISS
- nus1 (NUS1 dehydrodolichyl diphosphate synthase subunit): involved in, IEA; IBA
- srd5a3 (steroid 5 alpha-reductase 3): involved in, IEA; ISS; IBA

GO term: dolichyl monophosphate biosynthetic process
The chemical reactions and pathways resulting in the formation of dolichyl monophosphate, a phosphorylated dolichol derivative.
Identifier: GO:0043048
Synonyms: dolichyl monophosphate anabolism; dolichyl monophosphate biosynthesis; dolichyl monophosphate formation; dolichyl monophosphate synthesis
Parent terms: is a phospholipid biosynthetic process
